Organism: Xenopus laevis
Source: Gene Ontology annotations
Aspect: biological process
Evidence codes: IEA electronic annotation; ISS sequence or structural similarity

Genes annotated directly (5):
- abl2.S (ABL proto-oncogene 2, non-receptor tyrosine kinase S homeolog): acts upstream of or within, IEA
- stmn2.L (stathmin 2 L homeolog): acts upstream of or within, ISS
- abl2.L (ABL proto-oncogene 2, non-receptor tyrosine kinase L homeolog): acts upstream of or within, IEA
- ndnf.L (neuron-derived neurotrophic factor L homeolog): acts upstream of or within, ISS
- stmn2.S (stathmin 2 S homeolog): acts upstream of or within, ISS

Further genes annotated to more specific terms (2):
atoh7.L, atoh7.S

GO term: positive regulation of neuron projection development
Any process that increases the rate, frequency or extent of neuron projection development. Neuron projection development is the process whose specific outcome is the progression of a neuron projection over time, from its formation to the mature structure. A neuron projection is any process extending from a neural cell, such as axons or dendrites (collectively called neurites).
Identifier: GO:0010976
Parent terms: is a regulation of neuron projection development; is a positive regulation of cell projection organization
Regulates: positively regulates neuron projection development
Child terms with annotated genes: positive regulation of axon guidance (2)
